Gene list: MROH8
Species: Homo sapiens
Database: Harmonizome dataset Pathway Commons Protein-Protein Interactions
Description: maestro heat-like repeat family member 8. The protein encoded by this gene belongs to the maestro heat-like repeat family. The exact function of this gene is not known, however, in a genome-wide association study using hippocampal atrophy as a quantitative trait, this gene has been associated with Alzheimer's disease (PMID:19668339). Alternatively spliced transcript variants encoding different isoforms have been found for this gene. [provided by RefSeq, Sep 2013] (NCBI Entrez Gene Database, 140699)
Link: http://www.ncbi.nlm.nih.gov/gene/140699
Set type: interacting protein
Association: protein-protein associations from low-throughput or high-throughput protein-protein interaction data
Measurement: association by data aggregation

Genes (1):
APP
